Organism: Danio rerio
Source: Gene Ontology annotations
Aspect: biological process
Evidence codes: IBA biological aspect of ancestor

Genes annotated directly (3):
- si:ch211-247j9.1 (si:ch211-247j9.1): involved in, IBA
- arhgap24 (Rho GTPase activating protein 24): involved in, IBA
- arhgap44a (Rho GTPase activating protein 44a): involved in, IBA

GO term: negative regulation of Rac protein signal transduction
Any process that stops, prevents, or reduces the frequency, rate or extent of Rac protein signal transduction.
Identifier: GO:0035021
Synonyms: down regulation of Rac protein signal transduction; down-regulation of Rac protein signal transduction; downregulation of Rac protein signal transduction
Parent terms: is a regulation of Rac protein signal transduction; is a negative regulation of small GTPase mediated signal transduction
Regulates: negatively regulates Rac protein signal transduction
